Transcription factor: IRX5 (iroquois homeobox 5)
Species: Homo sapiens
Database: ChEA3 tissue library, fibroblast
Content: genes co-expressed with the factor in samples of this tissue

Co-expressed genes (300):
SLIT3 TMEM119 JDP2 METRNL TWIST2 EN1 IRX3 NRN1 IRX1 NFIX VASN TWIST1 FBLN2 EMILIN2 ADAMTSL1 TAFA5 RXRA ISLR HOXC6 PRRX2 LAMB2 ADRA2A HOXC4 MYO1D KCNK2
HDAC5 SNX9 MTSS2 COL16A1 MRC2 CERCAM CTSZ HOXD4 HTRA1 COL8A2 LRP3 ZBTB4 PAM APLP2 VGLL3 ADGRA2 HOXC8 FYN IRX2 FOXL2 VSTM4 RECK CH25H PLPP3 TNRC18
THBS2 ADCY7 ZBTB47 UBXN6 SMARCA2 ATP8B2 IRX2-DT CUEDC1 COL6A2 PDZRN3 LAMP1 MLLT1 GREM2 CYTH3 XG TMEM250 PLEKHM2 TGFBR3 FKBP9 TENM2 PNMA8B ABHD17A RCAN2 AC009336.19 DIRAS1
NUCB1 ADM ST6GALNAC6 CTDSP1 MXRA5 HHIPL1 CSF1 SLC49A3 HOXC5 RAD23B BMPER RCN3 PTGFR PXDC1 COL6A1 GAS1 LAMA4 IRS2 SRC LOXL1 GNA11 LYNX1 RAB11FIP3 SWAP70 RP11-958N24.1
THRA CNOT12 ZBTB7A WIPF1 LRRN4CL PPP1R9B SLC66A2 FKBP8 C11orf87 BRI3 OPLAH ZNF358 ATP10A COL1A2 SHOX2 PDGFRB ZCCHC24 NFATC4 CNTN3 S100A4 TTC7A ADAM33 GRIA3 MMP2 CXCL12
BOC SGCD OSBPL5 MBD2 MXRA8 ARHGAP35 HOXD8 CD81 CYBRD1 AEBP1 PINK1 CPXM2 HSPB7 AP2A2 WIZ NTN1 ZBTB7B TEF EHBP1L1 SIRPA FBLN7 IER5L TSHZ2 RNF187 NAGLU
CBX7 DNM1 ABCA2 LRP1 COLEC12 MXRA7 PLXND1 CTSF RARA EPHB3 TRAK1 RNH1 MOXD1 TLN2 ESYT2 AHRR CALHM2 TIMP2 B3GNT9 PKD1 RAB3IL1 SSBP4 CYB5R3 IGFBP3 PIP5K1C
ARHGEF40 SKI CCDC80 ITGA11 SASH1 SLC38A10 ZNF503 STAT6 VEGFB RARG CD109 PTH1R ZNF777 PKN1 TOM1 CEBPB GRINA MYO1C RAB11FIP5 SLC27A1 BACE1 PPDPF TRIM8 EHBP1 MAP3K3
CACNA1C GPR153 TESK1 YPEL3 DNAJB2 ARAP1 ZER1 RABGAP1 HSPG2 SSC5D CTIF PRRX1 FN1 CIC AHNAK2 LRP10 ZNF865 CTDNEP1 BTBD2 UBL3 WDTC1 CSNK1G2 CITED2 TLE5 RING1
MAN2B2 PKD1P1 CD99L2 ZBTB22 SNX21 NDST1 DENND5A TRIP6 SORBS3 ERF NBL1 AP2A1 VDR ALPK2 HAND2 ADAMTS5 SBF1 FOXD1 GPNMB SP9 MIB2 IL11RA KCNIP3 PLCD3 TGFB1
LOXL4 AC138969.4 CTDSP2 CDON SETD7 LMNA NATD1 LRRC32 NDNF CCDC92 SYNC TBKBP1 COMP RAPGEF1 ZSWIM8 FBXW5 SNX33 PARP10 LTBP3 PLEKHH3 IRF2BP1 HOXD3 WDR81 PWWP2B NFASC
PELI3 B4GALT2 RP11-1212A22.1 TNFSF12 DVL1 CD248 LOX MTCL1 CIZ1 FBXL7 CD68 ZNF395 NUMBL ADAM12 PACS1 FOSL2 EVC STK11 FZR1 EVA1B SDF4 HDAC7 ADAMTS2 IL1R1 TMEM240
